Organism: Homo sapiens
Source: miEAA, miRPathDB Reactome mature

microRNAs (20):
- hsa-miR-126-3p
- hsa-miR-1268a
- hsa-miR-1268b
- hsa-miR-216b-5p
- hsa-miR-365a-3p
- hsa-miR-4301
- hsa-miR-4527
- hsa-miR-4670-5p
- hsa-miR-4729
- hsa-miR-483-3p
- hsa-miR-543
- hsa-miR-550a-3p
- hsa-miR-5696
- hsa-miR-579-3p
- hsa-miR-582-5p
- hsa-miR-585-3p
- hsa-miR-586
- hsa-miR-6503-5p
- hsa-miR-664b-3p
- hsa-miR-9-3p

microRNA set: Activation of NMDA receptors and postsynaptic events
